Organism: Mus musculus
Source: MSigDB 2026.2.Mm, GO biological process

Members (191):
1700017B05Rik, Abr, Acod1, Acp5, Ada, Adcyap1, Adipoq, Adora1, Adora2a, Ahr, Alox5, Aoah, Apoa1, Apoe, Arnt, Ash1l, Bcr, C1qtnf12, C1qtnf3, Ccn3, Cd200, Cd200l1, Cd200r1, Cd200r2, Cd200r3,
Cd200r4, Cd24a, Cd276, Cd33, Cd44, Cd69, Cdh5, Chrna7, Clec12a, Cst7, Ctla2a, Cx3cl1, Cx3cr1, Cxcl17, Cyld, Cyp19a1, Dsg2, Dusp10, Elf4, Enpp3, Ets1, Extl3, Fam76b, Fcgr2b, Fem1a,
Fem1al, Ffar4, Fndc4, Foxf1, Foxp3, Fpr2, Fxr1, Gata3, Gba1, Ghrl, Ghsr, Git1, Gper1, Gpr17, Gpr31b, Gps2, Gpx1, Gpx2, Grn, Gstp1, Hamp, Hgf, Ier3, Ifnb1, Igf1,
Igtp, Il10, Il10ra, Il12b, Il13, Il17a, Il2, Il20rb, Il22, Il22b, Il22ra1, Il22ra2, Il2ra, Il33, Il4, Ins1, Ins2, Irgm1, Irgm2, Isl1, Krt1, Ldlr, Lgals9, Lpcat3, Lrfn5,
Macir, Mdk, Mefv, Metrnl, Mfhas1, Mir147, Mir7578, Mkrn2, Muc19, Mvk, Ndfip1, Nfatc1, Nfkb1, Nlrc3, Nlrp12, Nlrp3, Nlrp6, Nlrx1, Nod2, Npy, Npy1r, Npy5r, Nr1d1, Nr1d2, Nr1h2,
Nr1h3, Nr1h4, Nr1h5, Nr4a3, Nr5a2, Nt5e, Otulin, Pbk, Pdcd10, Pf4, Pglyrp1, Pla2g10, Pla2g5, Pomc, Ppara, Pparg, Ppp1r13l, Prkcd, Prmt2, Proc, Psma1, Psmb4, Ptger4, Ptgis, Ptpn2,
Ptpn6, Rabgef1, Rb1, Reg3a, Reg3g, Rora, Rps19, Sbno1, Selenos, Sharpin, Siglece, Siglecg, Siglech, Sirpa, Slamf8, Slc39a8, Smad3, Smpdl3b, Socs3, Socs5, Sod1, Spn, Stat3, Syt11, Tafa3,
Tff2, Tmsb4x, Tnfaip3, Tnfaip6, Tnfaip8l2, Tnfrsf1a, Tnfrsf1b, Trem2, Trim45, Trim65, Tyro3, Uaca, Ubac2, Vps35, Wfdc1, Zfp36

Set: GOBP_NEGATIVE_REGULATION_OF_INFLAMMATORY_RESPONSE
negative regulation of inflammatory response
Exact source: GO:0050728
